tRNA demethylation (GO:1990983)
Mus musculus, miEAA, GO Annotations indirect mature

microRNAs (18):
- mmu-miR-1942
- mmu-miR-297a-5p
- mmu-miR-297b-5p
- mmu-miR-297c-5p
- mmu-miR-329-3p
- mmu-miR-343
- mmu-miR-3473c
- mmu-miR-362-3p
- mmu-miR-466b-5p
- mmu-miR-466c-5p
- mmu-miR-466f-3p
- mmu-miR-466i-3p
- mmu-miR-466o-5p
- mmu-miR-466q
- mmu-miR-467f
- mmu-miR-511-3p
- mmu-miR-669c-3p
- mmu-miR-6908-3p
